Dolichotis patagonum: curated Gene Ontology annotations
Source: UniProt-GOA
Evidence codes: ISS sequence or structural similarity

extracellular exosome (cellular component, GO:0070062)
- APOE (Apolipoprotein E): located in, ISS

extracellular region (cellular component, GO:0005576)
- APOE: located in, ISS

extracellular vesicle (cellular component, GO:1903561)
- APOE: located in, ISS

mitochondrial inner membrane (cellular component, GO:0005743)
- MT-CYB (Cytochrome b): located in, ISS

multivesicular body, internal vesicle (cellular component, GO:0097487)
- APOE: located in, ISS

melanosome organization (biological process, GO:0032438)
- APOE: involved in, ISS
